ergosterol O-acyltransferase activity
Candida albicans SC5314, Gene Ontology annotations

Catalysis of the reaction: acyl-CoA + ergosterol = CoA + ergosterol ester.

Identifier: GO:0034737
Parent terms: is a sterol O-acyltransferase activity
Aspect: molecular function
Evidence codes: IBA biological aspect of ancestor

Genes annotated directly (1):
- ARE2 (sterol acyltransferase): enables, IBA
